Organism: Homo sapiens
Source: Enrichr library TargetScan microRNA 2017
Set type: predicted targets of a microRNA
Resource: http://www.targetscan.org/

Genes (717):
ABCB9, ABCC1, ABCC12, ABR, ACACA, ACBD5, ACO2, ACVR1B, ACVRL1, ADAM11, ADAMTS17, ADGRA1, ADGRB1, ADPRHL1, ADRA2B, AGBL4, AGER, AGGF1, AGMAT, AGO4, AGPAT4, AHNAK2, AHR, AKAP12, AKAP17A,
ALDH1B1, ALDH3B1, AMER3, AMMECR1L, ANAPC2, ANKFY1, ANKH, ANKRD13A, ANKRD13B, ANKRD33B, ANKRD52, ANKS6, AQP2, ARFGAP1, ARHGAP44, ARHGEF15, ARHGEF18, ARIH2, ARK2C, ARK2N, ARL4C, ARL8A, ARMC7, ASB1, ASCL1,
ASCL2, ASIC4, ASXL1, ATAD3A, ATAD3C, ATF7, ATG13, ATG7, ATOH8, ATP11A, ATP13A4, ATP1B2, ATP8A1, ATP8A2, ATP9B, AUP1, AUTS2, BAALC, BAHCC1, BBC3, BCL7A, BCL7B, BHLHE41, BIN3, BMPR1B,
BRI3, BRWD1, C11orf21, C12orf43, C16orf82, C19orf12, C20orf202, C21orf58, C2CD4C, C2orf72, C3orf52, C7orf33, C9orf163, CACNA1C, CACNG8, CALML4, CALU, CAMK2B, CAMK2N2, CAMSAP1, CANT1, CAPZB, CARINH, CASZ1, CBX6,
CCDC9B, CCM2L, CCNF, CD44, CDC34, CDCA4, CDK14, CDS2, CEND1, CETP, CHADL, CHD5, CHDH, CHST6, CLDN16, CLEC4E, CLYBL, CMIP, CNIH3, CNP, CNTN5, CPEB3, CREB3L2, CREBL2, CRYBA4,
CRYL1, CSDC2, CSK, CSKMT, CSNK1G2, CTCF, CTIF, CTNS, CUX1, CXCL12, CXCR5, CYB5R5, CYCS, CYCSP5, CYP2C9, CYS1, CYTH4, DAND5, DBNDD1, DDA1, DDHD1, DDT, DDX11, DDX51, DEFB132,
DEGS2, DENND3, DGAT1, DHCR24, DHFR, DHRS3, DHRSX, DIDO1, DIPK2B, DIS3L2, DISC1, DLC1, DLG3, DLGAP2, DMRT1, DNAH11, DNAJB6, DNAJC3, DOT1L, DPF3, DPM2, DPP10, DPY19L1, DPY19L3, DPYSL5,
DUSP3, EDN1, EDRF1, EFCC1, EGFR, EGR3, EHMT1, EIF4H, ELAVL1, ELAVL3, ELOB, ELOVL7, ELP3, EMC6, ENOSF1, ENTPD7, ENTPD8, EPB41L1, EPB41L5, EPHX2, EPS8L2, ERBB4, ESR2, ESYT1, ETFRF1,
ETV1, EVC, EXOC2, EXOG, EYA4, FAM124A, FAM168B, FAM193A, FAM20C, FBXL18, FBXO21, FCHO1, FECH, FHOD1, FIS1, FKBP14, FLT1, FLT4, FLYWCH1, FOXD2, FOXK1, FOXL1, FOXP4, FRAT1, FRMD1,
FRMD8, FRMPD4, FST, FSTL1, FSTL3, GABBR2, GABRB2, GADD45B, GAPVD1, GBGT1, GDF6, GDPD4, GFRA2, GGA3, GID8, GINS4, GNA11, GNA12, GNPDA1, GP5, GPAT4, GPER1, GPHB5, GPI, GPR108,
GPR26, GPR55, GREM1, GRHL2, GRIA3, GRIK3, GRIN2B, GRM4, GRM6, GSG1L, GSK3B, GUCD1, GXYLT1, GYPC, HDLBP, HHIPL1, HIPK2, HMCN1, HOGA1, HOXB13, HOXC8, HPCA, HPD, HPS4, HPSE2,
HSPA12A, HSPA13, HTR2A, HTR2C, HTT, ICAM1, ICOS, IER3, IFITM10, IFNGR2, IFNLR1, IGF2R, IGFBP2, IGSF3, IKZF4, IL17D, IL20RB, IL21R, IL6R, ILDR2, ILF3, ING5, INHBB, INPP5A, INTS15,
IPPK, IQCJ, ITGA3, ITPK1, JCAD, JRK, JUN, JUP, KAZN, KBTBD12, KCNE3, KCNH5, KCNK3, KCNT1, KDM6B, KIAA0930, KIAA1210, KIAA1217, KIF1B, KIF1C, KIF3C, KLF12, KLHDC10, KLHDC7A, KLHL30,
KLRD1, KNG1, KREMEN1, KSR2, KY, LAP3, LAPTM5, LATS2, LCE5A, LETM1, LFNG, LGALS9, LIMD2, LINC02908, LINC03040, LMX1B, LORICRIN, LOXL1, LRPAP1, LRRC14, LRRTM4, LRTM2, LSM14B, LTA, LTO1,
LZTS1, MAGI2, MAP4, MAP9, MAPK14, MAPK8IP3, MAPK9, MAPT, MAX, MBNL3, MBP, MCPH1, MDGA1, ME1, MECP2, MED18, MED22, MEFV, MEGF6, MEX3A, MFSD1, MICAL3, MIDN, MNX1, MOCS3,
MON2, MPDU1, MPO, MPRIP, MRO, MRPL4, MRPL43, MRPL53, MRPL57, MS4A6E, MSC, MTG2, MTHFSD, MTSS2, MUC7, MVB12B, MXD4, MYADML2, MYH11, N4BP2L2, NAA40, NAA50, NAPB, NATD1, NCEH1,
NCR1, NCS1, NEUROG2, NF1, NHSL1, NID1, NLRC3, NOLC1, NOTCH1, NSD1, NSMF, NT5DC3, NUP98, NXPH3, OGFOD2, OPA3, OPCML, OPRK1, OSM, OTUD3, OXSR1, P2RX6, P2RY11, PAOX, PARD3B,
PARM1, PARP14, PARVA, PAX8, PCDH12, PCDH19, PCID2, PDE2A, PDP2, PDPN, PDPR, PDXK, PECAM1, PEDS1, PELI3, PEX10, PEX11A, PEX11G, PHF2, PHF20L1, PID1, PIGR, PIP5K1C, PIRT, PITPNM3,
PITX1, PLA2G2F, PLEKHA1, PLEKHG5, PLG, PLXDC1, PLXNA4, PMEPA1, PMM2, PNPLA1, PNPLA5, PODXL, POFUT2, POLR2C, POMT2, POU3F2, PPAN-P2RY11, PPM1E, PPM1F, PRG3, PRIMA1, PRKCA, PRKRIP1, PROSER3, PRR14L,
PRR30, PRRT2, PRTG, PTCH2, PTGS1, PTPN14, PTPRT, QKI, QSOX2, RAB11FIP4, RAB24, RAB30, RAB35, RAB40C, RAB6B, RALB, RAP1GDS1, RASSF6, RBBP8NL, RBFOX2, RBM19, RFX2, RHOBTB2, RHOF, RHOJ,
RHPN1, RIMBP3, RIMBP3B, RIMBP3C, RND1, RNF150, RNF20, RNF44, RPH3A, RPS6KB2, RTEL1, RTL5, RTL6, S100A7A, S1PR3, SAMD4A, SAP18, SCAMP5, SCN5A, SDC1, SDCBP2, SDK1, SDK2, SEH1L, SEMA3G,
SEMA4D, SERF1A, SERF1B, SERF2, SERTAD2, SFMBT2, SFRP5, SH3BGRL2, SH3GL1, SH3RF3, SHC3, SHISA6, SHISA9, SHOX, SIDT1, SIK3, SIPA1L3, SIRT5, SKI, SLA2, SLC12A7, SLC1A4, SLC24A4, SLC25A34, SLC30A7,
SLC35D1, SLC35E1, SLC35E2A, SLC35E2B, SLC40A1, SLC46A1, SLC52A3, SLC6A17, SLC6A2, SLC6A8, SLC7A1, SMARCB1, SMC1A, SMG1, SNPH, SNRNP48, SNRPD1, SNX22, SNX30, SNX8, SOCS6, SORCS2, SOX1, SOX13, SOX21,
SPCS3, SPEF1, SPIN1, SPNS2, SPON1, SPRED2, SRC, SRCIN1, SRL, SRPK1, SRRM4, SS18L1, ST3GAL5, ST7L, ST8SIA1, ST8SIA2, STARD10, STBD1, STEAP2, STIM2, STIP1, STN1, STPG2, STRN, STX11,
STXBP4, STXBP5, SULF1, SULF2, SUV39H1, SYNGAP1, SZRD1, TACC3, TANK, TBC1D22A, TBC1D24, TBX15, TBX18, TCF21, TEC, TELO2, TEX2, TFAP2B, TFAP4, TFDP2, TFR2, TGM3, TGOLN2, THEM4, TIMM13,
TLDC2, TLE5, TMC5, TMEM158, TMEM179, TMEM184A, TMEM216, TMEM250, TMEM266, TMEM44, TMEM59L, TMEM63C, TMEM80, TNF, TNRC6B, TP53TG3B, TP73, TRAF1, TRAF6, TRAF7, TRARG1, TRIB2, TRIM68, TRIOBP, TRPS1,
TSC1, TSC22D1, TSPAN18, TSPAN9, TUB, TULP1, TVP23C, UBE2F, UBE2L3, UCP3, UFSP2, ULK1, UNC119B, UNC13A, UNC45A, UNC5CL, UPF1, UQCC1, USP22, VAC14, VCAM1, VGF, VPS26B, VWA1, VWA5B1,
WBP2, WDR5B, WIPF1, WSCD2, WWC3, XPC, YEATS2, YIPF6, YPEL1, YWHAG, ZBTB21, ZBTB34, ZBTB42, ZBTB44, ZBTB46, ZBTB7B, ZC3H12D, ZC3HAV1, ZDHHC21, ZDHHC23, ZER1, ZFAND3, ZFTA, ZNF250, ZNF317,
ZNF33A, ZNF395, ZNF396, ZNF470, ZNF471, ZNF48, ZNF555, ZNF589, ZNF592, ZNF607, ZNF611, ZNF623, ZNF652, ZNF805, ZNF831, ZNRF1, ZYG11A

Gene set: hsa-miR-3605-3p
